Kinase: BCR (BCR activator of RhoGEF and GTPase)
Species: Homo sapiens
Database: KEA3, PhosphoSitePlus 2021 library
Content: substrates from PhosphoSitePlus

Substrates (3):
AFDN, YWHAQ, YWHAZ
